# pointed-end actin filament capping

Organism: Homo sapiens
Source: Gene Ontology annotations
Aspect: biological process
Evidence codes: IEA electronic annotation

The binding of a protein or protein complex to the pointed (or minus) end of an actin filament, thus preventing the addition, exchange or removal of further actin subunits.

Genes annotated directly: involved in, IEA (7):
LMOD1, LMOD2, LMOD3, TMOD1, TMOD2, TMOD3, TMOD4

Identifier: GO:0051694
Synonyms: minus-end actin filament capping activity; minus-end F-actin capping activity; pointed-end actin capping activity; pointed-end F-actin capping activity
Parent terms: is a actin filament capping
